Gene list: periplasmic flagellum
Species: Homo sapiens
Database: Harmonizome dataset COMPARTMENTS Text-mining Protein Localization Evidence Scores
Description: Flagellar filaments located in the periplasmic space; characterized in spirochetes, in which they are essential for shape and motility. Composed of a core surrounded by two sheath layers, the flagella rotate to allow migration of the cell through viscous media, which would not be possible using external flagella. (Gene Ontology, GO_0055040)
Set type: cellular component
Association: protein-cellular component associations from automated text-mining of biomedical literature
Measurement: association by text-mining

Genes (15):
- CAT (catalase)
- GALNS (galactosamine (N-acetyl)-6-sulfatase)
- UBR5 (ubiquitin protein ligase E3 component n-recognin 5)
- USP9X (ubiquitin specific peptidase 9 X-linked)
- SUMF2 (sulfatase modifying factor 2)
- PSMD4 (proteasome 26S subunit ubiquitin receptor, non-ATPase 4)
- OPA1 (OPA1 mitochondrial dynamin like GTPase)
- HSPD1 (heat shock protein family D (Hsp60) member 1)
- MECOM (MDS1 and EVI1 complex locus)
- GUSB (glucuronidase beta)
- PDGFB (platelet derived growth factor subunit B)
- LAP3 (leucine aminopeptidase 3)
- ALPG (alkaline phosphatase, germ cell)
- ALPL (alkaline phosphatase, biomineralization associated)
- ALPP (alkaline phosphatase, placental)
